GO term: mitochondrial threonyl-tRNA aminoacylation
Species: Aspergillus nidulans FGSC A4
Database: Gene Ontology annotations
Description: The process of coupling threonine to threonyl-tRNA in a mitochondrion, catalyzed by threonyl-tRNA synthetase. In tRNA aminoacylation, the amino acid is first activated by linkage to AMP and then transferred to either the 2'- or the 3'-hydroxyl group of the 3'-adenosine residue of the tRNA.
Identifier: GO:0070159
Parent terms: is a threonyl-tRNA aminoacylation; is a tRNA aminoacylation for mitochondrial protein translation
Aspect: biological process
Evidence codes: IEA electronic annotation

Genes annotated directly (1):
- ANIA_00936 (threonine--tRNA ligase MST1): involved in, IEA
